Transcription factor: L3mbtl1 (L3MBTL1 histone methyl-lysine binding protein)
Species: Mus musculus
Database: DoRothEA, low-confidence levels D and E
Confidence scale: A (highest, curated) to E (lowest, predicted from motifs or co-expression)

Confidence E, negative mode of regulation (1):
Runx1

Confidence E, positive mode of regulation (628):
Ankrd52, Slc28a2, Phf21a, Dph1, Pde6c, Syt2, Ogfod2, Mettl17, Ofd1, Zfp512b, D2hgdh, Prmt7, Cntrl, Cep126, Supt7l, Nsmce4a, Cc2d1a, Kctd13, Ing5, Spef2, Lmbr1l, Ankrd10, Arvcf, Anks3, Timm23,
Setdb1, Usp20, Cubn, Atg16l2, Hook2, Ogg1, Cdk5rap2, Phka2, Pla2g6, Atp6v1e1, Kctd7, Gstm7, Mzf1, Scai, Gabbr1, Polm, Rsrp1, Mov10, Bclaf3, Gprasp1, Tigar, Tut4, Ninl, Mroh1, Wbp2nl,
Strc, Ehmt2, Mrnip, BC017158, Nrde2, Ccdc28b, Tmem116, Nagk, Uvssa, Gatad1, Leng8, Polg2, Inpp5e, Ppp1r3e, Nprl2, Epcip, Sh2b1, Zfp169, Cyp2d22, Nhlrc3, Aaas, Zfp523, Cyp2d34, Rnf207, Rnpc3,
Trim41, Ssty2, Tmem63a, Crocc, Wnk2, E4f1, Pigg, Itih4, Sun1, Mri1, Trmt44, Brf1, Sppl2b, Lpin3, Haus5, Ccdc198, Zfp961, Ldb1, Pcsk4, Eme2, Ift140, Ino80e, Agbl2, Mks1, Rimklb,
Arhgap33, Amt, Acbd4, Prss53, Fzr1, Lrrc75b, Mycbpap, Ccdc74a, Kcnc4, Ankmy1, Dnah1, Fahd2a, Noxa1, Las1l, Cyp2d26, Vps52, Rab7, Unkl, Stx1b, Zfp78, Wdr59, Fbxo17, Zbtb8b, Pla2g4b, Srrm2,
Armcx4, Dop1a, Calcoco1, Mib2, Rnf44, Mss51, Tubgcp6, Tub, Wdr73, Numa1, Ttc3, Uqcc1, Dnhd1, Srgap3, Sgsm3, Saxo4, Hemk1, Flywch1, Caps2, BC035947, Ints3, Ca5a, Sgk2, Wdr27, Bbs1,
Fam47e, Spin2f, Prpf40b, Ric3, Mapre3, Hnrnph1, Cyp2d40, Sall4, Zfp516, Il11ra2, Wdpcp, Stat2, Dcst1, Zmat1, Tubg2, Prrt1, Rxrb, Echdc2, Rasa4, Slc28a2b, Uckl1, Plxna3, Zfp28, Fam228b, Ubap1l,
Spns1, Fsip2, Slc25a29, Ccdc78, Spire2, Rhot2, Matcap1, Pnn, Dcaf5, Mterf4, Dvl2, Hectd4, Ppfia4, Catsperh, Ppp1r26, Acap3, Ccdc93, Inppl1, Dip2a, Colq, Klhl3, Myef2, Zbtb26, Zfy1, Zfp316,
2610028H24Rik, Sh3glb2, Acbd6, Ccdc14, Fhit, Srrm1, Kifc2, Arglu1, Nol12, Cramp1, Cpt1b, Pomt1, Pced1a, Slc26a10, Plekhg5, Lig1, Lmln, Luc7l2, Guca1b, Ttc23l, Fhip2b, Ajm1, Gtpbp3, Cfap70, Stimate,
0610030E20Rik, Wdr90, Gemin8, Katnal2, Ssh3, Szt2, Ing4, Asb3, Abca2, Cttn, Ubn2, Fcsk, Ift122, Cdan1, Abca7, Cep44, 2310033P09Rik, Lrch4, Cog7, Zc3h11d, Ttc14, Zfp667, Sympk, Gsap, Gga3,
Syngap1, Nisch, Cops7b, Fer1l5, Ep400, Pdzd7, Cxxc1, Chtf18, Brd9, Zbtb37, Poll, Nktr, Galt, Anapc2, Ankrd6, Eef2kmt, Odad1, Strap, Fam219b, Smim10l2a, Ankzf1, Rad9a, Usp21, Carf, Gga1,
Trmu, Ttc21a, Cep43, Npepl1, Tctn2, Zfp647, Doc2a, Hps4, AW554918, Myc, Sfi1, Zfy2, Zfp251, Eno2, Trim52, Hdac10, Naa40, Tsc1, Dzank1, Iqcc, Map4k2, Ints6l, Osbpl7, Slc25a27, Pbx2,
Exoc7, Pomp, Dmtf1, Dtx3, Spin2d, Itga2b, Cdk5rap3, Med12, Zranb2, Akap8l, Prss45, Dcst2, Pan2, Pex1, Pi4kb, Wdr86, Ccdc30, Ogt, Csad, Celsr3, Rusc1, Zfp606, Adcy6, Cep95, Ift172,
Cap1, Cpsf7, Clk2, Eif2s2, Zkscan17, Pom121, Abcd4, Ager, Cfap44, Mrpl38, Spg7, Thoc1, Zfp518a, Washc2, Myo15b, Ssty1, Mink1, Phf1, Slc25a14, Spin2e, Pou6f1, Mettl3, Ccdc159, Nfatc2ip, Cyp2d11,
Prox2, Fbxl2, Zfp11, Cyp2d10, Nfrkb, Sec61a2, Asic3, Ccdc180, Slc27a1, Capn3, Cep250, Catsperg1, Hdac6, Rfng, Man1b1, Alkbh6, Mst1, Hypk, Trim17, Vamp2, Syngr1, Arf2, Mutyh, Zfp160, Azin2,
Ift27, Cog1, Mapk15, Ankrd23, Vamp1, Mterf2, Snapc4, Ptov1, Msh5, Tnrc6a, Tjap1, Fam227a, Brat1, Ccdc57, Ctc1, Agk, Pogz, Wdr6, Akt2, Trmt2a, Ccdc24, Mbd1, Kiz, Ercc3, Zfp445,
Chkb, Zfp444, Nudt17, Prrt2, Mapkbp1, Mms19, Hap1, Catsperg2, Plag1, Prr12, Drc3, Drc4, Tmem161b, Zfp605, Snrnp200, Cnot3, Ddx39b, Efhc1, Msantd1, Plxnb1, Stkld1, Morn1, LTO1, Iqsec2, Nicn1,
Tmem234, Lrrc37a, Endov, Cyp2d12, Catsper2, Myh7b, Fchsd1, Hgsnat, Ccdc146, Recql5, Srsf5, Mllt6, Cntrob, Cep164, Ttll3, Ap4m1, Cbfa2t2, Unk, Ankk1, Ccnl2, Stk36, Dcaf8, Zmiz2, Akap9, Rtel1,
Ccdc191, Mboat1, Lrig2, Ptpn23, Acbd7, Stag3, Zfp14, Parp10, Irf3, Trrap, Frs3, Ppp2r3d, Ift20, Smarcc2, Egfl8, Rabl2, Ggt7, Slc25a5, Fancc, Mta1, Cmtr1, Cul7, Pofut2, Ankar, Trmt10b,
Ppt2, Spag8, Apbb3, Vsig8, Wbp1, Parp6, H4f16, 3110040N11Rik, Tspoap1, Accs, Dph7, Snrnp70, Osbpl2, Myo15a, Tektip1, Zfp334, Neurl4, Sema4g, Obscn, Hcn3, Slc35h1, Nelfcd, Obsl1, Lrsam1, Dcakd,
Kmt5c, 4933424G06Rik, Zfp512, Sgsm2, Usp40, Kat2a, Il11ra1, Dmap1, Timm17a, Setd4, Rbm19, Cchcr1, Ppox, Mau2, Rpain, Wsb2, Lrrc27, Fam98c, Ttc17, Atxn3, Pjvk, Gripap1, Cul9, Sin3b, Acp6,
Anks6, Nrbp2, Tmem8b, Acsf3, Tpcn1, Zfp827, Vangl2, Trim66, 6820408C15Rik, Usp49, Arl10, Gigyf1, R3hdm2, Mnmip1, Ttc32, Epm2aip1, Mxd3, Mapk8ip3, P4htm, Adamts13, Pabpc1l, Zscan18, Dhrs1, Patj, Cdk9,
Stx16, Med24, Tmem94, Klc4, 1700003F12Rik, Abcc10, Fam193b, Cep131, Phf8, Slc16a8, Agbl3, Smpd4, Prss50, Pnisr, Strada, Ddx17, Nwd1, Atxn2l, Ap1g2, Tro, Slc26a11, Caprin2, Ints11, Cox6b2, Ntn5,
Cenpt, Lrp2bp, Luc7l3, Dido1, Sugp2, Rbm5, Ino80b, Rbm4b, Prr36, Cfap54, Safb2, Cnnm3, Tsc2, Ralgps1, Kcnip2, Spin2g, Hykk, Osgep, Pidd1, Sgsm1, Cyp2d9, Zc3h12b, Ptch2, Atp6v0a1, Pias3,
N4bp2l2, Sec31b, Mast1, Neil1, Bphl, Ttc12, AU040320, Tmem120b, Tnk2, Rccd1, Sarm1, Cfap91, Zfp784, Atf6b, Trim45, Atat1, Man2c1, Cdk20, Zmym3, Hmgn1, Khdc4, Mroh7, Hyi, Fbf1, Sirt3,
Pabir3, Phc1, Dmtf1l
